ZNF572 (Homo sapiens): relations recorded in MSigDB transcription factor motif sets

ZNF572 has its expression controlled by ETS2; NFIL3.